Organism: Rattus norvegicus
Source: TransmiR v3, literature

Activated microRNAs (1):
- rno-mir-204: Oln93, EMSA, Luciferase reporter assay; PMID 32176386

Transcription factor: Sox10 (SRY-box transcription factor 10)
